Phenotype: increased circulating interleukin-5 level
Species: Mus musculus
Database: Mouse Genome Informatics, Mammalian Phenotype annotations of single-gene genotypes
Description: increase in the amount in the blood of a cytokine that promotes differentiation and activation of eosinophils; it also triggers activated B-cells to differentiate into immunoglobulin-secreting cells
Identifier: MP:0008626
Synonyms: increased circulating B-cell growth factor-II level; increased circulating BCGF-II level; increased circulating eosinophil differentiation factor level; increased circulating IL-5 level; increased circulating IL5 level; increased circulating T-cell replacing factor level
Parent terms: is a abnormal circulating interleukin-5 level; is a increased circulating interleukin level; is a increased interleukin-5 level

Genes whose perturbation gives this phenotype (7):
- Foxp3 (forkhead box P3): Foxp3<tm1Tch>/Y PMID:16275384
- Gm41610 (predicted gene, 41610): Gm41610<em1Scrp>/Gm41610<em1Scrp> PMID:33568531
- Gnai2 (G protein subunit alpha i2): Gnai2<tm1Lbi>/Gnai2<tm1Lbi> PMID:17242370
- Il13ra1 (interleukin 13 receptor, alpha 1): Il13ra1<tm1Twy>/Y PMID:18066066
- Irf1 (interferon regulatory factor 1): Irf1<tm1Cwe>/Irf1<tm1Cwe> PMID:9379011; Irf1<tm1Cwe>/Irf1<tm1Cwe> PMID:12807824
- Trp53 (transformation related protein 53): Trp53<tm1.2Awbr>/Trp53<tm1.2Awbr> PMID:21411755
- Zfp35 (zinc finger protein 35): Zfp35<tm1Naka>/Zfp35<tm1Naka> PMID:19783676
